Organism: Homo sapiens
Source: Harmonizome dataset Klijn et al., Nat. Biotechnol., 2015 Cell Line Gene Expression Profiles
Set type: cell line
Association: gene-cell line associations by differential expression of gene across cell lines
Measurement: gene expression by RNA-seq

High expression (1639):
UFSP2, CPEB3, VOPP1, TNFAIP8, SLC6A9, SELENOS, CDV3, FAM199X, LMLN, ARMCX3-AS1, PAOX, NBR2, ALDH1L2, BRAF, LOC100653247, LEAP2, SESN2, MAP3K14, VMAC, GARS1, TMEM39A, CEP350, TIMM44, ADM2, KANSL1,
GARIN1A, ZCCHC8, KIF21B, INHBE, PHYKPL, RNF157-AS1, LYSMD3, GUSB, LIMD1-AS1, DENND2C, ZNF767P, LIMD1, IFNAR2, NKIRAS1, RCOR3, MED8, RNF122, STRBP, RNF157, FNDC3A, MBLAC2, TMEM184B, ANKAR, PPWD1, SRPRB,
NICN1, UBN2, SREK1, TSC22D3, CEND1, OGT, DDX17, CDYL, ELL2, ARMCX3, KATNAL2, RBM5-AS1, TERT, CREB3L2, TMCC3, TMEM175, CRYGS, LOC441124, DNAJC27, CBX4, PHC3, TMEM38A, DUSP22, PPM1M, MAN2A1,
ZBTB38, UPF3A, UBA5, ACAD11, PCK2, BLTP3A, CLHC1, C1orf21, YTHDC2, SFXN4, MAP3K14-AS1, MIA2, DMXL1, MTDH, RNF113A, RPL32P3, RBM5, PLEKHH3, TAFAZZIN, MR1, BATF2, TRIB1, SLC23A1, GPR108, ERN1,
LCORL, POGLUT1, NFE2L1, MSL2, YJU2B, VWA8, CBX7, NKAPP1, ZNF862, IKZF5, MYSM1, GLCCI1, MIR4469, NPHP3-ACAD11, ARMCX6, ANKRD37, LINC00174, BMP6, SENP7, SLC33A1, NEK1, LOC644794, SLC10A7, FRMD6-AS1, KIF2A,
PCF11, RNF170, CLK1, SPMIP4, FAM86HP, ATF6, WDR41, SLC25A23, POPDC2, RPS10P7, HAX1, ABRAXAS2, PRDM1, TAF9, ALDH8A1, LOC100289561, OXNAD1, JMY, CFAP44, AP3D1, BMP8A, ATF2, SUB1, CFAP70, MUS81,
PHAX, CEP120, ATAD3C, TTLL3, GAB1, ERP29, PJA2, TXK, ZNF674, MARCHF3, SKIC3, ARR3, FMNL1, CARF, UBXN4, ME2, FBXO48, MIR570HG, NFIL3, ZNF275, TENT2, ERC1, TMEM120B, TMCO4, GOLGB1,
IQCB1, CHD2, RNPC3, MORN4, TTLL13, AMY2B, LOC440300, HERPUD1, LOC100287497, LOC642423, SEC61A1, BMP8B, BOD1L1, SLC25A20, SPATA25, LRP2BP, LIN54, NKAP, GLI4, SMA4, ZC3H11A, PCMTD1, NOXRED1, LONP1, ATXN2L,
NRAV, LOC100506476, GOLGA2P7, PLAGL2, FAM47E-STBD1, SLC35A5, MACIR, MYDGF, ZNF266, POC5, SLC12A2-DT, AGAP5, S100PBP, NSMCE2, STBD1, EAF2, MCTS1, SHOX2, RBAK-RBAKDN, RASA2, RASGRP3, C10orf88, AOC2, NR3C1, POLK,
FEM1B, RAD50, SPDYE1, C2orf92, NGLY1, CTAGE7P, STX17, LOC100653061, ATG4A, MGAT2, PIGF, TMEM44-AS1, LNP1, LMBRD2, AMIGO3, TIAL1, SEC24A, LOC400927, EPM2AIP1, RFFL, SLTM, FBXL17, P4HTM, TSSK3, ANKMY1,
CCT6B, NRSN2-AS1, ARHGAP4, ALKBH5, IL10RB-DT, LOC100288846, SLC25A36, RBM41, ZNF44, USP22, PSAT1, NLRP1, DNAAF4-CCPG1, ABCA7, DNASE2, SERP1, SAR1B, LOC653712, DGKD, TEC, LOC339666, RNF123, ZBTB11, UMAD1, MBD4,
CCR10, MAP1LC3B2, DNAJC4, ATXN1L, STX18-AS1, MAP2K2, LINC01061, AARS1, TRIM66, SSR4, TREX2, LOC100289230, MIR600HG, ITIH4, RAD51L3-RFFL, PTPN13, MMGT1, TXNDC5, ATE1, CCPG1, SLC2A11, NXF1, ZGLP1, SNHG1, ODAD4,
GPBP1, KANSL1-AS1, LINC00957, TRAPPC13, SDHAP2, ASB7, LZTFL1, LINC01023, PSPH, PPP1R15B, ATG3, POU6F1, PIERCE2, ZBTB40, LINC01347, LOC100129924, ANKDD1A, GHDC, LINC00999, USP28, RABGAP1L, LINC01126, TAS2R5, ADAM22, SLC25A14,
LOC100630923, CBY3, SDCBP2-AS1, GDF9, DEPTOR, RAP2C, PABIR1, NDUFS7, LOC100288069, TRIB3, FP6628, PABPC4, WDR11, MIR186, TRIM52, GIPR, CCDC82, GMDS-DT, UBE2J1, GPR179, INTS6-AS1, BBS9, BUD23, SWT1, KIAA1328,
TTC17, NFX1, PLEKHO1, COMTD1, SPCS1, TBCEL, SNORD63, LOC729737, ZNF558, ACSBG2, DNAJB9, HSPA13, DNAJA3, FAM229A, CHCHD10, SLC30A5, GNG7, ATP13A1, TCF3, UBALD2, TBC1D3, ZNF449, XRN1, EDEM3, HEMK1,
CLK4, CREBRF, SOS2, PLEKHJ1, CCDC191, ALKBH7, LTB4R, NCOA2, ACVR2A, SNORA55, TSEN15, TMEM198B, CHAC1, BDP1, OGA, CCDC163, CCNL2, PROSER1, GNAT2, PCSK4, ALG2, SH2D3C, PPIP5K2, ZBTB33, PTCH2,
NUDT16, LYG1, PYCR1, COL4A3, PIP5KL1, SEMA3F-AS1, RBM39, ELMOD2, CASP3, TEX22, EPRS1, ADM5, SHROOM3, GUSBP11, FLACC1, NKPD1, SH2B2, PHF21A, ERAP1, APOBEC2, CATSPERE, HNRNPA1L2, LOC391322, MTCP1, APLF,
AOC3, RUNX2, SUPT3H, TRIQK, CEP97, APBA3, HNRNPU, TAPBPL, TENT5C, ATP11B, GOLM2, DENND1B, ARRDC3-AS1, ZNF217, CHD1, KMT2E, TRA2B, COX19, TMEM259, INPP5B, PDCL3P4, ZNF281, TMEM232, ZNF550, POLR1HASP,
EIF1, VPS13B, SLC25A46, ZFAT-AS1, POLR3C, DNAAF8, PRKRIP1, APRG1, TRAPPC6B, RFXAP, ELMOD3, MFSD6, CCDC174, MIR1227, MCEE, TMPRSS9, DMTF1, CYP20A1, GPT2, DDX59, ERP44, PAQR6, SMG7-AS1, HSPA9, MT-TD,
BMI1, ETFBKMT, MLLT3, ZBTB11-AS1, CBS, DNHD1, PPOX, RETREG3, N4BP2L2-IT2, LOC100128416, TLE6, LOC100131564, CLIC2, PLEKHM1P1, SLC9A6, SELENOK, SLC38A1, RAD17, MIR1254-1, FASTK, AP3B1, SZT2, SACM1L, MUSTN1, LOC100505870,
GIN1, EOLA2-DT, PLPP5, UBE2E1, SLC25A45, BLOC1S5-TXNDC5, LOC100147773, NAIP, ZNF75D, ZNF425, RSRC1, BCL2, MIR4315-2, DUSP28, ZMYM5, UFM1, TSSK4, NSMCE4A, DNASE1L2, SHMT2, WDR45, SCART1, GOT1, MED13L, SEL1L,
EIF4EBP1, ZNF791, C4orf33, FAM227A, FBH1, COMMD3-BMI1, RBAK, ZBTB37, INSR, LUC7L2, MIR635, SEC31B, NIBAN1, SLC1A4, KLF6, GBA2, WIPI1, CCT6A3P, OGFOD2, SEC24D, TMCO1, AUH, ATP5F1D, SRPK2, SLC13A4,
RBM33, RMP64, TXNDC15, PCM1, FAM53A, ZAN, ZMYM6, UVSSA, N4BP2L1, COX20, AKAP8L, NUP42, ZNF655, RNU7-1, CPAP, MIA3, TES, DDIT3, FBXO24, DNAJC13, PMS2P3, YY1AP1, CDK6, RFC1, KMT2C,
IGIP, MIER3, ZNF800, TTC41P, SLC25A42, SNORD87, TMCC1-DT, VAMP4, SLC25A41, CIRBP, LOC401320, ABHD14A, ATF4, TOR3A, MIR600, LIME1, LOC220729, FREY1, MTMR6, MIR570, SLC4A5, CDC16, SLC15A2, HYCC2, RNPEPL1,
LRRC69, TRIM4, BUB3, TMED5, LOC100131691, GNRHR, COPA, SLC4A9, ALG5, CFAP96, ELL, PIK3C2A, CCDC192, TSSK6, PMS2CL, SNX25, RAD51-AS1, TMEM161B, BET1L, TMEM161B-DT, MIR647, MON2, EXOSC8, CCDC159, SAMD12,
XPOT, INPP4A, ATP6AP1, SETD2, DNAJC1, ERCC6L2-AS1, NME9, ABHD18, LTB4R2, LINC00482, SYVN1, LSMEM1, ZSCAN29, GLDC, ANKRA2, NXPH4, VPS37B, ATG4D, COG5, SLC51A, POLN, IDNK, CSPP1, SRP14-DT, WASH7P,
MKLN1-AS, WDR83OS, KLF13, HAUS3, CHSY1, MEF2D, MEF2A, PRORSD1P, RPN1, LOC100506746, SF3B2, COLQ, TECTA, COPG1, SNORD49A, CLDN15, ANKRD28, TRRAP, EFR3B, FBXL8, MIR630, INO80D, STAG2, ATXN7, CACNB4,
GTPBP2, COMMD3, LOC100134822, C20orf96, CHKB-CPT1B, WFIKKN1, ZC2HC1A, MYL5, TMEM268, TEX19, SIL1, SPATS2, ZNF852, QTRT1, PRRC1, DESI2, METTL4, ANKRD24, ERCC8, PROZ, IARS1, CYP2R1, ARSG, RGL4, ANKZF1,
ASIC3, MPHOSPH8, PLAG1, FICD, CCDC13, SNORA5B, RABAC1, ZNF12, PMS2P2, RAPGEF6, LOC100129148, ZNF441, SDE2, SEPSECS, FAM219B, ZRANB2, PLCL2, ENKD1, LOC100505951, MYO15A, PRKD3, SULF2, CPT1B, STYXL1, WDR83,
EVI5L, THAP9-AS1, SRPK3, HSD17B8, GGT1, YIPF2, GUSBP15, CSNK1E, MOSPD1, TOMM70, MAP2K7, YJEFN3, TYK2, SPPL2B, BKGD, C8G, U2SURP, RUFY3, DORIP1, TEX9, BMS1P4, B4GALT3, LINC01176, PRH1, ARHGAP9,
C6orf163, CUTALP, NRAS, PPP2R5E, CTH, LOC100506114, SLC35E1, OBSCN, ASB16, ZFAND3, MKLN1, KIF27, KCNH4, MCL1, ANKRD36B, MAN1A1, MDP1, NSUN5P2, PFKFB1, MZF1, GPLD1, PGAM2, CAMLG, CAPN10, RNF207,
MIDEAS, CFLAR, GGNBP2, MDM4, LOC286437, CATSPERD, KANSL3, MTHFD2, SIKE1, DPY19L2P3, RAB36, MEIG1, TTC21A, PILRB, CD99L2, DCST2, MYH15, XIAP, LOC100507291, TUBGCP6, UTP3, AGO4, MIR641, LOC283788, HECTD4,
RAPGEF2, GNG3, ISCU, GID4, PABPC1L, RCCD1, PI4KAP1, B9D1, SENP5, MIR3620, CYP2D6, C18orf54, CHST12, LRRC37A2, SPATA9, CD160, LOC407835, POLI, KAT6B, IRAG1, SNORA84, DCAF8, CNOT6L, SYNGR3, ZSWIM6,
ITGB7, RASA4CP, TPI1P2, TTC28-AS1, ZC3H6, ENO3, TMEM205, LOC100507306, SLC25A34, PRADC1, MINAR1, ZFC3H1, PDPK1, LOC730101, OXSM, CALCOCO2, SLC7A1, SARS1, ACSF3, ARF1, ALG1L2, BAZ1B, LSM8, LOC100133331, LARP1,
C19orf25, STPG3-AS1, ATE1OSP, HCFC2, PMM1, POTEKP, ZNRF2P2, SLC1A5, CCDC39, LINC01004, SCLT1, MAPDA, SENP2, SNHG33, LHX4-AS1, SMARCA2, DKFZP586I1420, SAP30L, CHKB, IQCH, ASNS, LINC00539, ZNG1B, STPG3, ZNF37A,
FAM114A2, CCNL1, MED26, LOC100289098, HESX1, ARHGEF9, DNAH7, MAN2B1, IFT80, PYCR2, OVGP1, BET1, RPN2, BTG1, HOMER3, GULP1, LINC00471, CDK13, GAPDHS, SLC4A1, FAF1, RHEBL1, POGZ, SCARB2, DNAJB14,
H2AC15, RAD23A, GCNA, PCGF5, NEAT1, CDNF, ZNF37BP, LOC100507670, HAPSTR1, LINC00467, MST1P2, UBXN7, FOXO1, MT-TS1, SLC39A14, MIR616, ARFGAP3, DPH3, ERBIN, FKBP11, GCC1, BICRAL, PHKG1, C17orf107, FAM186B,
DPY19L1P1, PRPF38B, SRRM2, TLCD5, CIRBP-AS1, EPCIP-AS1, DNAJC3-DT, NKTR, SPOPL, LCT, GPR160, TCF4, LOC440434, AMDHD1, PSMD6-AS2, PPP1R2, CCDC7, STIM1, PRKAR2A-AS1, MASP2, AMPD1, GFPT1, LRPAP1, ATP5F1A, RFT1,
SLC44A1, ZFAT, TRAM1, LOC143188, ASB16-AS1, FBXL12, GBF1, RYR1, PSPN, ABHD14B, SLC7A5P2, CGGBP1, MIR1914, TMUB2, ZNF638-IT1, ZNF638, CHD9, APC2, SNORD95, FASTKD1, EOLA1-DT, MIR3651, ACP4, AP3M1, NUP210, ARHGAP45,
AVIL, PRR4, CYP2D7, UBE2Q2P1, BLTP1, ACBD3, PPIEL, PCBD2, TBL2, LINC00662, CRACR2B, PMS2P1, LOC100506486, RAB3GAP2, EIF2D, MBD2, PEX11B, P2RY11, SNORA70, TEX264, SECISBP2, SLC16A8, NAMPT, GRIN3B, AGTPBP1,
UTP14C, HINT2, TTC14, LMAN2, RUSF1, SH2B1, PHF1, CFL1P1, DERL1, WASHC3, FAM193B, MANEA, LOC728743, HMBOX1, PRDM2, KRTCAP2, ALX3, GOLGA6L5P, VCPIP1, TBCCD1, ZBTB26, RB1CC1, ICAM3, LYRM7, SRPRA,
ZNF518A, NEURL2, LOC100506023, GMPPB, OCLM, GCSHP3, ORMDL1, NR2C2, RIOK2, AGAP6, LOC100506469, EP400P1, ALG11, MST1, POLL, PTEN, EXOC8, BTG2, FLJ37035, LOC100128288, HPS1, LOC100129917, EZH1, SEPTIN6, RPRD2,
ZNF619, SREBF1, MYO1F, GRK4, ZNF546, LRRC39, ANKRD11, COQ5, TRMT13, INTS6L, LDLRAP1, EOLA1, ZNG1F, LOC100288123, NSUN5P1, STEEP1, SRP19, RSRP1, TYW1, LOC100506473, SPARCL1, TMPPE, SNORD59A, RALGAPA1, NRN1L,
TRIM11, DHRS7B, ZDHHC23, LOC100270804, TOX4, NNT-AS1, C21orf91-OT1, ZNF557, IFNAR1, TXNDC11, LOC100130705, ZEB1-AS1, DENND10, NHLRC3, EBLN2, AIRIM, IDH3A, APOL6, KDM4A, PPP1R3E, ZNF700, SNX18, SSR2, MT-TL1, CRBN,
CCDC102B, MIR4453HG, RAF1, PRKACA, ZRANB2-AS1, NOMO2, MACO1, C1QL3, SNRPGP15, N4BP2L2, PGPEP1, EML6, LOC728323, ZNF79, UGGT2, TECPR1, COG3, CYP3A7, JMJD1C, AMT, PREPL, NNT, CUL9, UPF3B, LOC100507131,
ORAI2, CCDC62, GLT8D1, LOC100288798, CEP44, RHBDD1, LOC100130691, PTCD2, DCST1, AP3M2, PLEKHA8, MINDY3, MYH7B, SCARNA15, CPEB4, SNORD59B, LOC100132287, TMEM129, MIR3916, BGLAP, LINC-PINT, EP300, SLC39A7, GTSE1-DT, DEDD,
MMUT, ARFGEF1, CORO6, SLC43A1, TIMM23B, MIR761, SDC1, SLC26A5, GOLGA2P5, KLRA1P, ZC2HC1C, EYS, SNORA5C, PTK2B, MIR4685, PKDREJ, ARHGAP30, LOC100272217, ARID3B, CMSS1, KLF3, DCP1A, SPAG4, APTR, KCNAB1,
ODAD3, TBCK, HERPUD2, MGC72080, WDR7, ZCCHC10, UNC5CL, ZNF148, CCNDBP1, WASHC1, EOLA2, H1-10-AS1, ZNF777, H2BC15, BFSP2, ADSS2, ROCK1P1, LDHAL6A, MIR4691, STIMATE, KLF3-AS1, STARD7-AS1, CMC4, CELF1, ARHGAP27P1,
FBXW7, NIT1, TMOD4, COX7C, ZNF580, HSP90B1, ANGEL2, RAB28, AKAP10, C10orf143, MAP3K2, UBR5, CLPTM1L, SUMF2, NFXL1, IRF2, LOC283038, HSF4, ADCY10, SLC31A1, RBM26-AS1, SLC25A4, EMC7, PPP3CC, SLC3A2,
SDHAP1, LOC283693, GTF2IRD2P1, HERC2P9, AFTPH, AMZ2P1, DNAJC28, PCNP, C22orf15, CORIN, FAM193A, TCEA1, LRRC46, PLEKHM3, ERLEC1, PIGL, IZUMO4, WDR88, ERGIC3, ARPC4-TTLL3, LOC100293704, SPDYE3, GCSAM, NSA2, ECI1,
PIM2, CLASP2, LOC100652768, RAP1A, CGRRF1, IQSEC1, LOC100130157, BRD10, LMO4, CIP2A, RRM2, LINC00921, CATSPERG, LRIF1, OLMALINC, RGS16, ARHGEF2, ZNF681, CYLD, MED22, SIK3, LOC100129781, BRD4, RASA3, CREB1,
SPRN, SLX4IP, NLRP9, NHLRC2, FBXO16, TMEM184C, RGMB-AS1, PI4KAP2, SLC13A3, DST, NR6A1, PYROXD1, TTLL7, HEXIM2, LOC100130428, SCAPER, CCDC162P, HOOK3, LINC00938, LYSMD4, DNAJC9-AS1, LMBR1L, ARIH2OS, RNF19A, SELPLG,
BBC3, EIF2AK3, SPATA24, DCTN2, CHST5, MIR4722, FAM3A, CBLN3, HBS1L, DDR2, HARBI1, ELAC1, C21orf91, GTF2H2C, NVL, NPIPB11, PABIR3, TBL1X, IGFALS, SND1, UBE2H, GATAD2B, LOC100507250, ARID4B, RNF38,
CHD7, DNAJB11, FNIP1, PLA2G6, LOC441242, ATOSA, LOC100506458, LOC100506127, MEI1, GUSBP4, A1BG-AS1, GRIPAP1, FBXL20, FLJ45513, NXPE3, TRIM23, ACBD4, FANCF, LOC100134368, ODR4, XPO4, ARID5A, IRF5, ADCY10P1, NPIPA3,
STIMATE-MUSTN1, TPR, RUMY2, PRPS1, RBM45, TMEM42, RAB33B, KRABD4, SKA1, BCAN, INTS12, IDUA, LOC389765, TIA1, GMPR2, GPT, C8orf44, MALINC1, RCBTB1, CCDC66, BAK1, TNIK, ZNF213-AS1, ICAM5, MYO1H,
HYOU1, PHF7, GSDMB, TMED10, HIVEP1, TMEM143, ARSA, KLHDC9, NUDT22, LOC100505932, ZNF554, ACTMAP, MIR4517, OXR1, ZFP62, MIR1909, THAP5, GGA1, NBEA, MIR4453, OS9, ATR, CDKN2C, LRSAM1, GPAA1,
COXFA4L2, SLC5A2, COPS3, CDC42SE2, MKNK1-AS1, MIRLET7D, LINC02210, GPHRA, COMMD2, VPS39, PDIK1L, DCAF4L1, CDKL5, GHRL, TRIM46, KCTD3, CCDC17, PLIN5, RASSF5, LOC100132356, SLC25A25-AS1, SPCS2P4, OCIAD1, UBE2E2, HSP90B3P,
UFL1, HEXD, THUMPD3-AS1, SLC23A3, GIGYF1, MARS1, MATN1-AS1, GLRX2, NFKB2, UAP1, RHBDL1, WDR48, SNX29, ATF6B, CANX, TMEM140, CWC27, FOXO3, PTER, UBXN2B, RECQL5, MEX3C, SIRT3, LINC00339, RYR3,
DOT1L, ZBTB34, RBM12B-AS1, ERGIC1, MIR5047, POT1, KIDINS220, MAVS, MYADML2, ELK4, KLHL3, CCDC148, PIGK, UCN, ZNF672, NLGN3, MIR3934, ZNF624, MYBPC2, LOC202181, WAC, ERCC4, R3HDM1, HDAC5, DLEU2L,
CATSPER2, PMS2P4, TMF1, MT-TM, CC2D1A, ACADSB, SRRM2-AS1, TCEANC2, KDM4C, LOC100506634, CEP128, BRCC3, IFT20, LCA5L, ARGLU1, TMEM267, ZBTB43, DNAH1, LOC100288842, ZNF564, DNAJC3, ZKSCAN8, ACTA1, TIFA, KLHL24,
ALG10B, INTS6, POLR3D, LINC00847, BORCS5, KMT2E-AS1, METTL25B, ZBED5, TRADD, PUM2, SMAD7, ZC3H8, MBNL1, SRSF5, CEP104, EDRF1, ALG13, TAF3, MOGS, HELQ, CLEC4A, FER, SLC38A10, PDCD4-AS1, MIR4687,
SSR3, C1orf54, OSTC, LOC646762, STAC3, LMAN1, TFEB, NEMP1, MTMR3, BTN2A2, KIAA0825, ZSCAN22, WDPCP, PARD3, MAMDC4, ZFP64, LOC171391, PCP2, LOC100129216, SMDT1, GOLGA1, MIEF1, SERINC4, RBM44, CDK17,
GGH, KAT6A, SIAH2, LOC344967, ATG12, SCYL3, PHF6, C2CD2L, MMP19, ADA, C3orf62, PPP1R2B, FLJ37201, ZNF280C, ADGRG4, ZFYVE28, SURF1, UNC50, CCAR1, PDCD4, USO1, ZNF768, BBIP1, DICER1-AS1, PILRA,
BUD31, C12orf57, BRAP, LOC153684, PIAS1, DNAJC19, C3orf49, RAPSN, ZKSCAN1, PIGB, ZNF70, KIF21A, LOC100507346, TSTD2, CD320, SMIM7, LOC100128077, CIDECP1, NSD3, TEPSIN, DENND6B, RABL2B, H2AC11, STK4, TMEM185A,
ANKRD12, SHOC2, EML2-AS1, MIR4658, MANF, TRPV2, APH1A, GLS, TIMM29, DCUN1D4, LENG8, ANKRD34A, LYG2, SPCS3, HCG27, OSER1-DT, MIR4271, MAP4K1, DERL3, PTCH1, THAP2, LETMD1, PAN2, GCC2, MT-ATP6,
PDP2, MBD6, KIF5A, RPL23AP64, WDR19, LOC100507217, NAA35, ARHGAP11B, ATAD1, ERVK13-1, ATP8B2, CPLANE2, CHIC1

Set: L-363
Multiple myeloma cell line expressing syndecan-1. (BRENDA Tissue and Enzyme Source Ontology, BTO_0003308)
